GO term: membrane invagination
Species: Gallus gallus
Database: Gene Ontology annotations
Description: The infolding of a membrane.
Identifier: GO:0010324
Parent terms: is a membrane organization
Child terms with annotated genes: plasma membrane invagination (26)
Aspect: biological process
Evidence codes: IBA biological aspect of ancestor; IEA electronic annotation

Genes annotated directly (4):
- FNBP1L (formin binding protein 1 like): involved in, IBA; IEA
- HGS (hepatocyte growth factor-regulated tyrosine kinase substrate): involved in, IEA
- CHMP2A (charged multivesicular body protein 2A): involved in, IEA
- A0A8V0YRI6: involved in, IEA

Further genes annotated to more specific terms (26):
SPIRE1L XKR7 RAC1 ARHGAP12 XKR8 THBS1 ARF1 XKR6 SNX18 SNX33 PLK1 ALKBH4 BIN2 SPIRE2 SPIRE1 CDC42 MEGF10 A0A8V0XYT9 SH3BP1 MYH9 BECN1 VAMP7 ARHGAP25 XKR4 ELMO1
GSN
